PMC3964217-oncotarget-05-417-s001.xls-Supplemental Table 3-GABPA High-Signal Selected Bound Promoters GABPA
Homo sapiens, Enrichr library Rummagene transcription factors

Study: PMC3964217
Set type: gene sets mined from supplementary tables of open-access papers
Resource: https://rummagene.com/

Genes (373):
AAR2, ADPRHL1, ADPRM, ADRM1, ADSL, AHSA1, AKT2, ALG10, ALG10B, ALKBH1, ALKBH3, ANAPC11, ANKRD24, ANKS3, AQR, ARHGAP1, ARL16, ARPC2, ARPC5L, ASB3, ASB6, ATAD1, ATP5MK, BUD31, CAGE1,
CCDC137, CCDC71, CD2BP2, CDC16, CDK5RAP1, CDKL3, CLASRP, COA4, COPS2, COPS3, COPS7B, COQ4, CPSF7, CPTP, CTR9, DBNL, DCAF7, DCTN3, DDX18, DDX49, DDX55, DMAP1, DMWD, DNAAF5, DNAJB6,
DNAJC24, DNAJC25, DNAJC25-GNG10, DPCD, DPH2, DPH7, DPM3, DUS1L, E2F4, ECSIT, EHMT1, EIF1AD, EIF2S1, EIF4E2, EIF6, EME1, EME2, EMG1, EPN1, EXOC3, EXOSC4, FAM114A2, FAM120B, FAM149B1, FAM32A,
FAM91A1, FBXL18, FBXL6, FBXO38, FKBP1A, FKBP1C, FKBP2, FRA10AC1, FUBP3, GALK2, GATAD1, GDAP1, GIN1, GLRX5, GOLGA3, GPATCH2L, GPR75-ASB3, GPS2, GRPEL2, HARS2, HEMK1, HIKESHI, IDH3B, IER2, IFI27,
IFI27L1, IFI27L2, IGHMBP2, IMPACT, ING4, INO80B, INSIG2, INTS1, IPPK, ISG20L2, ISY1, ISY1-RAB43, JRK, KBTBD4, KCTD10, KCTD2, KCTD5, KDM4D, KDM4E, KDM4F, KDM5A, KHDC4, KIAA0825, KLHL20, LARP4,
LRRC28, LRRC47, LRRC49, LUC7L2, LYRM7, LYSMD1, LZIC, M6PR, MANBAL, MAPK8IP3, MASTL, MCEE, MCM3AP, MCM8, MCTS2, MDH2, MED15, MED23, MED7, METTL25B, MFAP3, MLEC, MORN1, MRM2, MRPL21,
MRPL27, MRPS18A, MRPS21, MRPS23, MRPS31, MRPS34, MTERF1, MTERF4, MTHFS, MTIF2, MTMR4, MTMR9, MTOR, MVB12A, MYG1, NACA, NCAPD2, NDUFB9, NDUFS3, NGRN, NIF3L1, NME1, NME1-NME2, NME2, NME2P1,
NME7, NMNAT1, NOC3L, NOM1, NOSIP, NOXA1, NR1H2, NSA2, NTHL1, NUBP2, NUDT1, NUF2, NUP155, ODAD3, OGFOD1, OGFOD2, OSBPL11, OVCA2, OXLD1, PAK1IP1, PCBP2, PCED1A, PDCD11, PDCD6, PDSS1,
PHB2, PHF23, PIH1D1, PLEKHJ1, POLDIP2, POLL, PPIL3, PPP4C, PRDX5, PRKAB1, PRKAG1, PRPF4, PRPF6, PRRG2, PSENEN, PSMB4, PSMC1, PSMC5, PSMG3, RAB11A, RAB40C, RARS1, RER1, REXO4, RFC2,
RFNG, RGP1, RHOT2, RIOK1, RNF121, RNF185, RNF20, RPE, RPEL1, RPF1, RPF2, RPL30, RPLP2, RPS16, RPS19, RPS20, RPS21, RPS5, RPS7, RRS1, RUVBL1, SAR1A, SART1, SBDS, SCNM1,
SDHAF1, SDHAF2, SEC22B, SENP1, SERP1, SETX, SF3B2, SIRT3, SLC33A1, SLC35H1, SLC52A1, SLC52A2, SLC75A1, SLF1, SLIRP, SMCR8, SMG8, SMUG1, SNF8, SNRNP200, SNRNP27, SNRPE, SPATA33, SPSB3, SSBP1,
STK11IP, STX16, STX4, SUPT4H1, TAF1C, TBC1D22A, TCEANC2, THOC5, TIMM29, TMA7, TMA7B, TMCO1, TMEM161B, TMEM208, TMEM230, TMEM59, TMEM68, TNRC6A, TOP3A, TOP3B, TOR1AIP2, TPRG1L, TPRKB, TRAF7, TRAPPC10,
TRIM41, TRIP13, TRMT112, TRUB2, TSC2, TSSK6, TTC4, TTF1, TVP23B, TVP23C, TVP23C-CDRT4, UBA2, UBAC1, UBE2M, UBE3B, UBL5, UBL7, UGGT1, UNC50, URM1, USP30, UTP23, VIPAS39, VMA12, VMP1,
VPS13B, VPS25, WARS1, WDR24, WDR25, WDR26, WDR37, YBEY, YES1, YIPF2, YKT6, ZBTB26, ZBTB43, ZCCHC9, ZDHHC4, ZDHHC7, ZER1, ZKSCAN1, ZNF117, ZNF221, ZNF235, ZNF251, ZNF267, ZNF284, ZNF3,
ZNF384, ZNF394, ZNF408, ZNF45, ZNF490, ZNF569, ZNF595, ZNF598, ZNF696, ZNF708, ZNF716, ZNF718, ZNF726, ZNF728, ZNF732, ZNF740, ZNF836, ZNF841, ZNF90, ZNHIT2, ZNRD2, ZSWIM3, ZSWIM8
